Set: MP:0004803 increased susceptibility to autoimmune diabetes
Species: Mus musculus
Database: Enrichr library MGI Mammalian Phenotype 2017
Set type: genes associated with a phenotype

Genes (14):
Tnfsf10 Tlr5 E2f1 Il2 INS Vdr Aire Pdcd1lg2 Cd86 Ptprn Cd38 Cd274 Vtcn1 Ighm
